NFKB1 (nuclear factor kappa B subunit 1)
Homo sapiens, ChEA3 tissue library, prostate

Content: genes co-expressed with the factor in samples of this tissue

Co-expressed genes (300):
ITGA2, C3orf52, GAREM1, SERTAD2, GCSAM, SMCO2, TNFAIP3, TNFRSF21, CD55, EDN1, OTUD4, PPP4R4, GCLM, CEACAM1, NFKBIA, IRAK2, HIVEP2, ELF1, IL13RA2, SLC9C1, RP11-640B6.1, CAMK1G, SLC20A2, DDX47, RPS2P44,
ZSWIM6, SQOR, BIRC3, PITPNB, LIPM, HBEGF, RAET1L, CLDN1, ARL14, RP11-62J1.3, ITGB8, SGPP2, MYO1B, LAYN, RPL7P25, PMAIP1, MAPK6P3, KLF5, FOXQ1, CREB5, ELK3, RP11-247I13.6, SMAD3, FBXW10B, GALNT5,
MAST4, MET, BACH2, RP11-762I7.5, ZSCAN12P1, ALOXE3, ZNF165, RAP2B, IFNGR1, N4BP1, ACVR1, RHOA, PPTC7, RP3-389A20.5, BMP2, ARHGAP42, IL7, LCN2, NCOA7, SLC14A1, KRTAP3-1, SACK1B, TACSTD2, MYO5B, SCAF4,
CLCF1, SYF2P2, CXCL8, NFE2L2, HMOX1, ABI1, SERPINB2, TP53BP2, CAB39, LMO7, GADD45A, IFNA20P, CTC-287O8.1, ITGB1P1, PSTPIP2, WARS1P1, MACC1, RP11-113K21.3, TULP2, IL1RN, PLCXD2, GK, SESTD1, NOP56P3, RAB9A,
ZXDB, LYST, STAT5A, RP11-689E3.2, HDX, OXSR1, SERPINB8, PLAUR, RP11-15J10.1, CXCL1, IFNGR2, SLK, HSPD1P21, MXD1, NR1D1, EGR4, TDRD7, ATP5MFP6, CD59, SGMS2, SOX7, ETV6, PLIN2, MMP3, NXPE2,
MMP7, CCL7, IFNE, AC013444.1, ETS2, TBP, SPRY2, RARRES1, RAD51AP2, PELI1, ANXA1, LYN, PTPN12, SAT1, ARSJ, RP11-385D13.1, IL15RA, DHRS9, AKIRIN2, CTD-2207O23.3, ADAD1P2, OR2A3P, HIVEP1, PTGS2, LURAP1L,
PRDM1, VNN1, BTG3, WDR95P, GPX2, TGIF1, TRAF3IP2, GAPDHP49, SERPINB4, NRG1, CD274, CCL2, OR2A7, HMGN1P17, CXCL17, TRAF1, IL20, GPAT3, AC016831.5, RSL24D1P8, GPRC5A, TPM4, MALL, ARHGAP21, AIG1P1,
FGD6, AC016831.3, CYP7B1, UGT1A5, DHX32, BMAL2, NEURL3, ADGRF1, RP11-136F16.2, MPZL2, TANK, JTBP1, SPRED2, FLRT3, DRAM1, CEACAM6, TAB2, KPNA7, TMEM43, VN1R11P, CCNB1IP1P2, PATL1, CD44, SNX9, RP11-214K3.5,
SQSTM1, NDUFB4P11, RPL17P11, RPL36AP33, KRT12, VGLL1, FBXO30, SPINT5P, B3GNT3, HNRNPDL, DST, STX4, SYNJ2, EVX2, OPTN, RP1-34B20.19, MYZAP, SERPINB1, AHR, BMS1P13, CDYL, ZC3H12C, AC114812.10, MTRNR2L8, RP6-99M1.1,
ZBTB21, CD83, PTPRK, CUTC, FABP5P5, RUNX2, SEC24B, DGKH, CAPN8, SLC41A2, PPP4R1L, DAPP1, TRMT11, RPL23AP55, FTLP14, VSNL1, BEND7, TSPAN3, MYOF, SERPINE3, RGCC, EID3, GRAMD2B, ARPC2, ETV7,
INPP1, IWS1, STX18, NIPAL1, TXNL4B, NFKBIE, CDKN2AIP, CLINT1, MTUS1, SEPTIN7P1, MED13, DDX18, TTC9, FAS, ABTB2, CCNYL1, SH3RF2, NAV2, KDM7A, IL23A, TM4SF1, HAS2, GEM, RPSAP64, LYLDT1,
RGS17P1, SELENOS, PLAGL2, SLC9B2, CDV3, KLK10, SRFBP1, PLK2, LHFPL2, HTATIP2, RP11-54C4.2, NIPAL4, CTA-276O3.4, NFIL3, PANX1, AGKP1, TGS1, TMPRSS11D, AC007041.2, OSER1, KLF10, RP11-314N13.10, FOXN2, ELF4, DSC3
